Organism: Homo sapiens
Source: Harmonizome dataset ESCAPE Omics Signatures of Genes and Proteins for Stem Cells
Set type: PubMedID
Association: gene-PubMedID associations by PubMedID of publication reporting gene signature
Measurement: association by data aggregation

Positive association (512):
A2M AADAC AADAT ABCB11 ABCD3 ABLIM1 ACCSL ACOT1 ACOX3 ADA ADAM23 ADAMTS15 ADAMTS8 ADAMTSL1 ADCY10 ADGRG2 ADGRG6 ADH7 AHSG AK3 AKR1C3 ALG13 ALK ANKRD6 AOAH
APCDD1 APOL6 AQP11 ARHGEF2 ARHGEF26 ARHGEF28 ARHGEF3 ARID5B ARK2C ARMCX1 ARMCX4 ASNS ASXL3 ATP7B B4GALNT4 BACH2 BAZ1A BAZ2A BBC3 BCAT1 BCL2L15 BDH2 BNC2 BOLL BZW2
C21orf91 C9orf152 CA13 CABS1 CACYBP CARNMT1 CASP3 CATSPER1 CCDC134 CCDC198 CCL11 CD109 CD2 CD209 CD24 CD34 CDC37L1 CDH2 CDK6 CDYL CEACAM1 CELSR2 CFAP58 CIPC CLDN10
CNNM1 CORO6 CPNE2 CPSF4L CRCT1 CRTAM CTNNAL1 CTTNBP2 CYP11A1 CYP19A1 CYP26A1 DAB1 DACT1 DAPP1 DAZL DBX2 DCX DDAH2 DEFA1 DEFA6 DEFA7P DGKH DGKK DHDH DHX40
DIP2C DLX1 DMRTC2 DNAH12 DNAH8 DNAJC6 DNER DOCK5 DPP4 DPPA4 DPPA5 DPYSL3 DTX4 DUSP26 DUSP6 EBF1 EDN2 EEF2K EGR1 EI24 ELAVL4 EMX1 EN1 EN2 ENOX1
ENPP3 EPHA7 ETV6 EXT1 F2RL1 FABP1 FAM171B FAR1 FBLIM1 FBN2 FBXO32 FETUB FEZ1 FEZF1 FGB FGF10 FGG FGL2 FMN2 FOXD1 FREM3 FRMD3 FRMD5 FUT9 GABRB3
GAD1 GADD45A GAL3ST4 GBX2 GFOD1 GK5 GLOD5 GLUL GNA14 GOLM2 GPM6B GPX1 GPX2 GSC HECTD4 HEY2 HHIP HIP1R HIPK2 HMCES HS3ST3B1 HSPA4 ID4 IFNA14 IGF2BP2
IGSF10 IL18RAP ILDR2 IRX1 ISL2 ITGA9 ITM2A JAG1 JAK2 JAKMIP2 JAM2 KHDRBS3 KIAA1328 KIT KLF2 KLF4 KLHL21 KLRB1 KPNA7 KRT39 KRT80 LAMC1 LAP3 LCK LCLAT1
LEF1 LGR4 LHX5 LIFR LIM2 LIPH LIX1 LMO7 LMOD1 LNPEP LOC730159 LONRF1 LPAR4 LPAR6 LRATD1 LRIG3 LRRC55 LRRK2 LRRN1 LRRTM2 LY6G6D LY6G6E LY75 MANBA MAP7D2
MAP7D3 MBD5 MCAM MCF2 MEG3 MID1IP1 MIR17HG MLLT3 MORC1 MORN5 MPDZ MPPED1 MRPS18B MSC MTUS1 MUC1 MYBPC2 MYCL MYEF2 MYO10 MYO3A MYRFL NAPSA NAV3 NDRG4
NEBL NECAB1 NEDD9 NEFH NEFL NEFM NEUROD1 NEUROD4 NEXMIF NF2 NFIB NINL NKD2 NKX2-3 NKX2-4 NKX6-2 NLRC4 NMUR2 NOCT NOD1 NOVA1 NPY NR0B1 NR5A2 NREP
NRP2 NT5E NTN1 NTRK2 NXF3 NXPH1 OBI1 OCLN OPRPN OTX2 PALM2AKAP2 PANK1 PAPOLG PAQR8 PARP14 PAX6 PCDH17 PCDH19 PCMT1 PCOLCE2 PCYT1B PDHA1 PDK1 PDZD4 PDZRN3
PDZRN4 PEX3 PFN2 PGA5 PHAF1 PHF21B PHF6 PHLPP1 PIGP PIP5K1A PLA2G7 PLA2R1 PLAAT3 PLCB1 PLP1 PLPPR1 PLS1 PLS3 PLSCR1 PLSCR2 PNLIPRP1 PPIC PPIL4 PPM1E PPP2R2D
PPP4R2 PRAG1 PRDM5 PRELID2 PRICKLE1 PRKG2 PRMT8 PRPS1 PRR15 PRR18 PRXL2A PTGER2 PTGER4 PTGS2 QSER1 RAB18 RAB30 RAB3GAP1 RASAL3 RBFA RBM11 RCBTB1 RCN1 RERG REXO2
RFPL3S RGS2 RIC8B RIGI RNASE12 RND1 RNF180 RNF24 ROBO1 ROBO2 RPRM RRAGD RSPO1 RUNX1T1 S1PR1 SACK1B SALL2 SAP30 SBK1 SCARB2 SCGB3A1 SDC2 SEC11C SEC24A SELENOH
SELENOP SEMA3E SEMA6A SEMA7A SEPTIN11 SEPTIN3 SERPINA1 SERPINB1 SERPINB8 SFRP2 SFTPD SGCZ SGK3 SH2D4B SH3GL2 SH3PXD2B SI SIAH3 SIRAL1 SIRPB1 SLC27A2 SLC35F1 SLC39A14 SLC45A2 SLC5A1
SLC6A14 SLC6A15 SLC7A3 SLIT2 SLIT3 SLX4IP SMS SMYD1 SOX11 SOX13 SOX21 SOX6 SPATS2L SPEM2 SPINK1 SPRED1 SPRY4 SPTA1 SPTLC1 SPTLC3 ST6GAL1 ST8SIA5 STARD13 STARD8 STAT4
STC2 SUV39H1 SVIL TACR3 TAGLN3 TBX2 TDH TDO2 TDRD3 TEK TENT5D TET2 TF TFPI THBD THBS1 TIAM2 TIMP4 TKTL1 TLE1 TLNRD1 TMEM109 TMEM216 TMEM229A TMEM255A
TMEM33 TMEM47 TMEM50B TMEM51 TMOD2 TMPRSS5 TMSB4X TNFRSF19 TNFSF11 TNS3 TPBGL TRAF6 TRH TRIM2 TRIM36 TRO TRPC6 TSGA10 TSGA13 TSNAX TYW3 UBA2 UBQLN2 UCHL1 UCK2
UGT8 ULK1 UNC79 UPB1 USHBP1 USP28 USP38 USP42 USP49 VAX1 VCAN VEGFC VIM VPS35L VSTM2A VWF WIF1 WNT5A YES1 YPEL2 ZBTB33 ZBTB41 ZDBF2 ZDHHC13 ZDHHC9
ZFP2 ZFP36L1 ZIC1 ZMAT4 ZNF22 ZNF292 ZNF296 ZNF521 ZNF608 ZNF800 ZSCAN20 ZSWIM6

Negative association (438):
KNDC1, TSPAN32, EFHB, SLC26A11, TNNT1, TMEM54, ABHD14B, BCAR3, FOXR1, BDKRB2, KLF10, FBXO17, KHDC3L, CYP39A1, TOB1, RNF43, LMNTD2, SLC7A8, ID2, TNS2, ZDHHC1, PARP12, CAMK1, TEP1, CYP2S1,
PPP1R3B, SORT1, SRGN, SEPTIN4, IMPG2, THRSP, MAPKBP1, TMEM14A, FTH1, MISO1, ABR, GRIK4, PNCK, SLC26A10P, SGIP1, CSMD2, NHSL3, BCL9L, TGFBI, METTL27, ULBP1, DHRS7, GRAMD1A, TCIRG1, SCARF1,
ENAM, FKBP7, WNT10A, LXN, WHRN, GLIS2, PDGFRB, PFKM, INKA1, CD28, DMRT1, ESPN, SMYD2, LRRC2, CFAP144P1, CTSL, MEX3B, LRRC75B, ID1, CKMT2, CIZ1, KCNC1, CUBN, TMEM45B, LRCH4,
IGSF9, NUDT16, APOC2, IL17RC, ODAD4, ASS1, MOK, COX7A1, PLPP3, KDF1, GBP2, GSTA3, SLAMF7, ARHGAP8, CD274, FBXO36, FGD5, IL15, BBX, GBP1, EPHB2, RHD, ACOT12, CSPG5, MS4A6A,
STRA8, SIX1, RASGRP4, GPRC5B, NPL, BCL2L14, SLC28A3, PADI2, MSLN, SLC38A3, MDFIC, SLC44A2, TMEM106C, FAM3D, LAMA2, EOMES, BRDT, GAS6, LTBR, PLCB3, PHYHD1, CCDC68, CA5A, CGN, PDK4,
SLC39A4, TFF3, MGARP, SKIL, SH2D4A, CHST1, MGAT3, DOCK8, ABCD4, DIXDC1, NPM2, QPRT, MRNIP, COL18A1, GCOM1, NID2, DDIT4, UBE2S, LGALS1, PRLR, BMP7, TAPBPL, CTHRC1, TANC2, CMBL,
SMOC2, CALML4, HPN, PRRT2, AKAP7, HCK, CPEB1, ARHGAP18, GGT1, MYCBPAP, PHYH, RTN4RL1, LRRC3, FLRT3, CPT1A, GPSM3, NBEAL1, PLAC8, GPX4, TMEM191C, UNC5B, VILL, PPP2R3A, ICAM1, MGST2,
PRKRA, MEOX1, RIN1, SFI1, SLC22A20P, WFDC2, AS3MT, PGBD5, STAT6, FCGRT, SLC16A12, TJP3, DRC3, IL12A, FRY, CXXC5, SLC11A1, HEATR5B, RFLNA, TRERF1, PCK2, NRROS, PDE8A, CLN6, MAP2K6,
ADGRG1, PECAM1, RNF157, HRC, WNT8A, NRXN2, IL23A, QPCT, GAP43, CFAP161, SDR42E1, ABCG1, GPX7, NOL4L, ALOX5AP, EMILIN1, LZTS2, SLC30A6, PARP4, COL2A1, CD79B, ULK4, AURKAIP1, CLEC11A, ST3GAL3,
NEB, OLFM1, RYR3, LGALS7, ABCA7, SHISA7, EVPL, POLD4, HES6, CCN6, RAB3B, FLACC1, PSMB8, NODAL, FGF5, SLC1A5, CLCN5, PSME1, PACSIN1, ZFAND4, IFNG, CHST12, PCMTD2, MYO1G, CAMK1D,
HLA-DMB, KCTD15, SORCS1, TMEM37, ACSL3, RNF213, ARHGEF39, ATP1A3, SERTAD4, APOBR, LAMA5, CTDSP2, ADGRD1, BAIAP2L1, APOE, GRK3, COL5A3, PCOLCE, DNAAF4, SETD7, TMCO4, CRIP1, CDC42EP5, CDKN2B, ZBTB7B,
UNC93B1, USP3, NUDT13, MAP4K1, CACNB3, CITED2, A4GALT, LMO2, IRAG1, WDFY4, CTR9, UNC5CL, ABL1, CAPSL, CITED4, PLCXD3, CABLES1, POMK, MYLIP, RAB11FIP4, GCM2, DNAH10, MYH14, TMEM268, IRF1,
SNHG11, LEFTY2, G0S2, SLFN12L, ADSS1, ZNF420, PPP1R26, PTGIR, SIX4, DKK1, KIF13B, TSPO, SMARCD3, APOBEC2, SH3TC1, TRIM34, SLC16A9, PDLIM3, GMFG, ARHGEF15, DAG1, HIVEP2, CYP7B1, AURKC, UCKL1,
RPS6KL1, MMEL1, PLCD3, PDGFRA, CARD11, SLC6A8, FARP1, PLTP, SLCO5A1, PSME2, SFXN5, TSPAN1, ATP6V0D2, PGLYRP1, POLN, TEKT2, CAPN5, ASB4, GLI2, PHGDH, GRB7, SLC7A9, C1QTNF9, GDPD2, TMEM62,
LRRC27, GMPR, DOK4, LPIN3, ARHGEF19, SPARCL1, RGS5, ELL3, TMEM145, FOXA2, CX3CL1, RLN3, SH2D1B, EMP2, PTGES, CRYBG2, CTDSPL, PSMB10, ZFPM1, CATSPER2, CSTB, EFEMP1, KLHDC7A, PPIL6, CCDC80,
JUN, CBR3, SLAMF9, NOSTRIN, FRS2, BMP8A, TXNIP, DAPK2, BATF, TESC, PHF19, ALOXE3, STXBP4, SLC9A1, SH3TC2, EMP3, ARRB1, IFI35, PTPRS, PLAT, TNNT3, DLL4, TRIM47, FFAR2, PITX2,
GATA3, SH3BP1, TAP1, NEAT1, GRIK1, S100A6, CXCL10, ACAA2, HERC1, NPHP4, ZAR1, TNNI3, APOC1, CREG1, ANGPT2, CLMP, GNGT2, ZNF48, ASB16, GADD45B, CRB2, GAST, LETMD1, COLEC12, AQP3,
SNAI1, ERBB3, ATP1B2, NGLY1, POU6F1, GM2A, MBNL2, CPNE5, KIAA1755, LRRC8B, ABI3, NPHP3, GABARAPL2

Gene list: mRNA_SOX2_17515932
Study: PMID:17515932
